Organism: Drosophila melanogaster
Source: FlyBase gene groups

Members (6):
betaggt-I, Fnta, Fntb, RabGGTa, RabGGTb, temp

Gene group: Protein prenyltransferases (PPTF)
Identifier: FBgg0001650
Parent terms: subgroup of Prenyltransferases (PTF)
